Organism: Homo sapiens
Source: Probes & Drugs

Targets (4):
- ABCB11 (ATP binding cassette subfamily B member 11): biochemical pActivity 4.06
- MAP2K2 (mitogen-activated protein kinase kinase 2): allosteric modulator, inhibitor; biochemical pActivity 7.92
- MAP2K1 (mitogen-activated protein kinase kinase 1): allosteric modulator, inhibitor; biochemical pActivity 7.92; drug target
- NQO2 (N-ribosyldihydronicotinamide:quinone dehydrogenase 2): biochemical pActivity 4.83

Compound: BINIMETINIB
